Leukocyte immunoglobulin-like receptor B2 (LILRB2)
Therapeutic Target Database, clinical trial target

Gene: LILRB2
Synonyms: LIR-2; Leukocyte immunoglobulin-like receptor 2; CD85 antigen-like family member D; Immunoglobulin-like transcript 4; ILT-4; Monocyte/macrophage immunoglobulin-like receptor 10; MIR-10; DE   AltName: CD_antigen=CD85d
Function: Receptor for class I MHC antigens. Recognizes a broad spectrum of HLA-A, HLA-B, HLA-C, HLA-G and HLA-F alleles. Involved in the down-regulation of the immune response and the development of tolerance. Recognizes HLA-G in complex with B2M/beta-2 microglobulin and a nonamer self-peptide (peptide-bound HLA-G-B2M) triggering differentiation of type 1 regulatory T cells and myeloid-derived suppressor cells, both of which actively maintain maternal-fetal tolerance. Competes with CD8A for binding to class I MHC antigens. Inhibits FCGR1A-mediated phosphorylation of cellular proteins and mobilization of intracellular calcium ions.

Drugs by highest clinical status
Phase 2: NGM707
Phase 1: MK-4830
